Organism: Homo sapiens
Source: Enrichr library Rummagene signatures
Set type: gene sets mined from supplementary tables of open-access papers
Resource: https://rummagene.com/

Labelled up (472):
AAAS, AARS1, ABCA2, ABCA7, ABCD4, ABCF2, ABCF2-H2BK1, ABI3, ACADVL, ACAP1, ACAP3, ACIN1, ACP5, ACSL5, ACTL6A, ADA, ADCY7, ADGRG1, AGAP2, AHSA1, ANAPC2, ANAPC7, ANKRD13D, ANKZF1, ANO9,
AOAH, AP1G2, AP2A2, AP5Z1, APOL1, APOL2, ARAP1, ARFGAP1, ARFRP1, ARGLU1, ARRDC1, ARRDC3, ATG16L2, ATP13A1, BBS2, BRD8, BTN2A1, BTN2A2, BTN2A3P, CABIN1, CAD, CAPN10, CARMIL2, CARS1, CARS2,
CASP1, CASP8, CBX1, CC2D1B, CCAR1, CCDC159, CCDC88B, CCNL2, CD38, CDC16, CDC25B, CDK10, CDK11A, CDK11B, CDK2AP2, CDK4, CDK5RAP1, CDK5RAP3, CENPK, CENPT, CEPT1, CFAP298, CHKB, CIAO1, CISH,
CITED4, CLASRP, CLIC3, CMPK2, CMTR1, CNDP2, CNTRL, COASY, COG4, COLGALT1, COPB2, COPS7B, COQ9, CPNE1, CREBZF, CTC1, CX3CR1, CXXC1, CYBC1, DCAF15, DCAF8, DDX17, DDX41, DDX60, DEF6,
DENND2D, DENND4B, DGKA, DGKD, DGLUCY, DHX38, DIP2A, DMTF1, DNAJA3, DNMT1, DPH2, DPH7, DTX3L, DYNC1LI2, DYNLL1, ECHDC2, EDC4, EIF2AK2, EML2, EML3, ENTPD4, ENTR1, EPSTI1, ERAP1, EXOC3,
EXOSC10, EXOSC5, EZH1, FAM111A, FAM13A, FAM193B, FANCA, FBH1, FBXO44, FCGR3A, FCGR3B, FCHO1, FCHSD1, FCRL3, FCRL5, FGR, FHIP2B, FLII, FLYWCH1, FTSJ3, GALT, GART, GBA2, GBP1, GBP2,
GBP3, GCDH, GCN1, GCSAM, GIMAP1, GIMAP4, GIMAP6, GIMAP8, GLRX, GLYR1, GNPDA1, GNPTAB, GSTM2, GTPBP2, GZMB, GZMH, H1-0, HDAC10, HDHD2, HELZ2, HEMK1, HERC4, HERC6, HEXD, HGS,
HLA-DRB1, HLA-DRB3, HLA-DRB4, HLA-DRB5, HNRNPH1, HSD17B4, HSH2D, IARS1, IFI27, IFI27L1, IFI27L2, IFI35, IFI44, IFI44L, IFIT1, IFIT1B, IFIT3, IKBKB, IL11RA, ING4, INPPL1, IPCEF1, IRF3, IRF7, IRF9,
ISG15, ITGB7, IVD, IVNS1ABP, JAK3, KIAA0319L, KLRC4-KLRK1, KLRD1, KLRK1, KRI1, LAMP3, LDLRAP1, LGALS3BP, LLGL2, LMF2, LONP1, LPAR6, LPCAT1, LTBP3, LTBP4, LUC7L, LUC7L3, LZTR1, MAN2A2, MAN2C1,
MAPK8IP3, MARK2, MARS1, MAT2A, MCM3, MCM3AP, MCM7, MED24, MEN1, METTL17, METTL3, MIIP, MINK1, MITD1, MMS19, MNDA, MOV10, MPHOSPH6, MPHOSPH8, MPHOSPH9, MRPS25, MRPS31, MSL3, MTG1, MUS81,
MVP, MX1, MX2, MYB, MYBBP1A, MYO15B, MYO1F, NAA16, NADK, NADSYN1, NAGK, NAP1L4, NARS1, NAT9, NBEAL2, NCKAP1L, NEK7, NFKBIZ, NIT2, NLRC5, NLRP1, NOP2, NPDC1, NPRL2, NSMCE4A,
NUDT22, OAS1, OAS2, OAS3, ODF2L, OFD1, OGT, OSGEP, P4HTM, PAN2, PARP12, PARP4, PARP9, PARVG, PATL2, PCED1A, PCED1B, PCID2, PCSK7, PCYT1A, PGGHG, PHYKPL, PILRB, PIM1, PLA2G6,
PLCB2, PLCG1, PLSCR1, PML, PNISR, POLG, POLRMT, PPP1R12C, PPWD1, PREB, PRF1, PRKDC, PRMT7, PRPF39, PRR5L, PSD4, PSME3IP1, PTCD3, PTGER2, PTGES2, PTPRF, PUS1, PYCR2, PYHIN1, QTRT1,
RAB10, RALBP1, RASAL3, RASGRP2, RBM14, RBM14-RBM4, RBM25, RBM5, RBM6, REC8, RGS14, RGS3, RHOT2, RIGI, RINL, RNF213, RNF31, RPS4X, RPUSD3, RSAD2, RSRP1, RUFY1, RUSF1, SAMD9L, SBF1,
SCAP, SELENOO, SEPTIN2, SFI1, SGSM2, SGSM3, SH2B1, SH2D3C, SH3BP2, SHFL, SIN3B, SKIC3, SLAMF6, SLC12A7, SLC12A9, SLC25A45, SLC38A10, SLTM, SMG1, SMG5, SNRNP70, SNX1, SNX14, SP100, SP110,
SP140, SP140L, SPACDR, SPATS2L, SPG11, SPG7, SPON2, SPPL2B, SPSB3, SRSF11, ST6GAL1, STARD5, STAT1, STAT2, STAT6, STIP1, STK25, STK38, STX4, SUN1, SYTL1, TARBP1, TBC1D10C, TBL3, TCF25,
TCIRG1, TCOF1, TELO2, THOC2, THOC6, TIA1, TIAL1, TMEM175, TMEM250, TMEM259, TMEM63A, TMX3, TNFRSF25, TNFSF10, TNK2, TRADD, TRAF3IP3, TRANK1, TRAP1, TRAPPC12, TRAPPC14, TRIM14, TRIM25, TRIM69, TRMT1,
TRMT2A, TRMU, TRPV2, TSC2, TSPAN32, TTC38, TUBGCP6, TXK, TYK2, TYMP, UBA3, UBA7, UBAP2L, UBR4, UCP2, ULK3, UNC45A, UNC93B1, USF1, USP18, USP21, USP33, USP41P, UTP6, VASP,
VILL, VPS13C, VPS16, WASHC3, WDR59, WDR6, WDR77, WRNIP1, XAF1, YARS1, YJU2B, ZAP70, ZBED5, ZBP1, ZC3H7B, ZDHHC8, ZMIZ2, ZNF276, ZNF638, ZNF76, ZRANB2, ZSWIM8

Gene set: PMC4636226-pone.0141171.s004.xls-Genes UP mRNA-Unnamed 8
Study: PMC4636226
